# Charcot-Marie-Tooth disease type 2KK

Organism: Rattus norvegicus
Source: Alliance of Genome Resources disease annotations
Evidence codes: IEA electronic annotation

A Charcot-Marie-Tooth disease type 2 characterized by motor nerves in the lower limbs, leading to gait difficulties with foot drop, increased falls, muscle atrophy of the lower limbs, and areflexia that has material basis in homozygous mutation in the ARHGAP19 gene on chromosome 10q24.

Associated genes (1):
- Arhgap19 (Rho GTPase activating protein 19): implicated via orthology, IEA based on ARHGAP19 (Hsa)

Identifier: DOID:0061251
Synonyms: Charcot-Marie-Tooth disease, axonal, type 2KK; CMT2KK
Parent terms: is a Charcot-Marie-Tooth disease type 2; is a autosomal recessive disease
